Organism: Homo sapiens
Source: DGIdb

Targets (5):
- SSTR1 (somatostatin receptor 1): agonist; GuideToPharmacology
- SSTR2 (somatostatin receptor 2): agonist; GuideToPharmacology
- SSTR3 (somatostatin receptor 3): agonist; GuideToPharmacology
- SSTR4 (somatostatin receptor 4): agonist; GuideToPharmacology
- SSTR5 (somatostatin receptor 5): agonist; GuideToPharmacology

Compound: KE 108
